Organism: Rattus norvegicus
Source: miEAA, GO Annotations indirect mature

microRNAs (3):
- rno-miR-124-3p
- rno-miR-17-5p
- rno-miR-98-5p

microRNA set: growth hormone receptor signaling pathway via JAK-STAT (GO:0060397)
